# macrophage colony-stimulating factor receptor binding

Organism: Macaca mulatta
Source: Gene Ontology annotations
Aspect: molecular function
Evidence codes: IBA biological aspect of ancestor; IEA electronic annotation

Binding to a macrophage colony-stimulating factor receptor.

Genes annotated directly (3):
- CSF1 (colony stimulating factor 1): enables, IEA
- IL34 (interleukin 34): enables, IEA; IBA
- STAP1 (signal transducing adaptor family member 1): enables, IEA

Identifier: GO:0005157
Synonyms: M-CSF receptor binding; macrophage colony stimulating factor receptor binding
Parent terms: is a cytokine receptor binding
